ZNF16 (zinc finger protein 16)
Homo sapiens, DoRothEA, low-confidence levels D and E

Confidence scale: A (highest, curated) to E (lowest, predicted from motifs or co-expression)

Confidence E, positive mode of regulation (299):
RPL35A, MCM7, PEX12, MMADHC, FRG1, MRPS9, PARN, GPN1, RPRD2, EIF3F, CNPPD1, RPUSD4, SLC41A3, ESCO1, PSMD4, ASB8, POLR1D, RPS13, ANP32B, RHNO1, LETMD1, ZC3H10, ASH2L, CIRBP, GLA,
EIF5, MRPS33, ZNF3, FUNDC1, MRPL30, TOMM20, RSL1D1, PEX19, KEAP1, SAMM50, ZNF77, METTL23, EBAG9, GID8, SETMAR, EIF3D, VPS33A, ZNF687, MRPL57, DPH5, PSPC1, GPATCH3, VDAC2, TBCC, HNRNPUL1,
CCDC71, SLC25A26, NPM1, IGBP1, RPL3, ZNF213, CDKN2A, DPF2, SUPT4H1, ZNF324B, TADA1, CIRSR, MRPL45, RPL15, PTPRA, DDX50, SAP18, RTF2, PATZ1, NFX1, ZNF747, PEX2, KCTD18, EIF3H, PRKAG1,
ZNF766, RPP30, ATRAID, ZNF777, PRDM4, CINP, CDC23, NACA, ZNF584, BCAS3, EIF3L, DBT, SETDB1, MRPL10, MRPS18B, ZNF658, AGBL5, MYG1, KANSL2, ZNF425, USP27X, ATMIN, IK, ZNF627, SMIM7,
PHAX, SMIM19, MRFAP1L1, KIAA1143, ABCB7, MED29, ASMTL, ANAPC13, NKAPD1, CNOT10, C18orf21, ZNF14, ZNF408, EIF4B, TMEM203, GTF2F1, SYF2, ZNHIT3, ZNF75A, PIGC, KAT14, CSNK2A2, ZDHHC4, ZNF7, TRIM4,
GPR107, FAM120AOS, KDM4A, ZNF174, FAM120B, DAP3, RPA2, HOMEZ, ZNF613, BCAS2, KAT7, HACL1, RPL7A, VIRMA, FAF1, PRPF6, FAM50B, ORC5, APEX1, PRUNE1, RSL24D1, RPL10A, TOE1, COPG2, RPL30,
ESS2, TPR, TMEM192, NSA2, KDELR1, TADA2B, SGF29, TTF1, BTF3, RPL24, PHB2, EIF2A, TIMM10B, EIF4ENIF1, GMPR2, ALKBH3, ZNF581, XRCC1, UBOX5, RXYLT1, CAMLG, MRPL49, LCMT1, ZNF398, BUD13,
NOB1, AMBRA1, VPS11, KARS1, RPL36AL, KHDRBS1, ZNF554, RPL4, RPL5, EAPP, UBE2I, RNF185, VIPAS39, TATDN1, PSMF1, BRD1, EIF3M, KAT5, ZNF836, CLNS1A, RBMX, ZC3HC1, ZNF416, TRIM39, LENG1,
ALKBH1, EEF2, UTP14A, SRP68, MEPCE, KBTBD4, RPS25, ZNF619, MRPS27, ZNF383, ZNF134, TIRAP, ZNF34, STEEP1, ARFGAP2, PWP1, ZNF426, EIF3E, RPA1, NUP133, ZSCAN25, RPL10, ZKSCAN5, TIMM9, RNASEH2B,
MKRN1, ESD, RETREG2, NOA1, TRMO, TRMT5, BRF2, CFAP68, DHX57, RPL11, ELP2, ZNF561, CDKN2AIP, OARD1, RPL22, PPCS, ELAC1, MRPL9, COIL, HELQ, TMEM209, GTPBP8, PDIK1L, COQ7, SAAL1,
PSMG2, THG1L, ZNF180, ZNF33B, SLC25A38, POLR2C, PARS2, NAIF1, DRG1, TIGD6, ZSCAN12, ZNF57, TMEM18, TMEM186, ASTE1, MRM2, ARMH3, CYREN, ZNF622, LAMTOR3, ZNF268, RPS10, GABARAP, ECI2, TOMM70,
ZCCHC17, UBE4B, BCKDHA, SRSF8, ZNF543, ZNF574, COX7A2L, POLR1E, LRRC47, BRD7, TATDN3, UBR7, ZNF350, GPANK1, RPS14, SF3A1, PYM1, BFAR, FARS2, POLR3C, SCYL3, RPS18, ALKBH4, ZNF277
